GO term: lactate transmembrane transport
Species: Homo sapiens
Database: Gene Ontology annotations
Description: The process in which lactate is transported across a membrane. Lactate is 2-hydroxypropanoate, CH3-CHOH-COOH; L(+)-lactate is formed by anaerobic glycolysis in animal tissues, and DL-lactate is found in sour milk, molasses and certain fruit juices.
Identifier: GO:0035873
Synonyms: lactate membrane transport
Parent terms: is a lactate transport; is a carboxylic acid transmembrane transport
Child terms with annotated genes: plasma membrane lactate transport (5)
Aspect: biological process
Evidence codes: IDA direct assay; IEA electronic annotation; IMP mutant phenotype

Genes annotated directly (2):
- SLC16A3 (solute carrier family 16 member 3): involved in, IDA PMID:11101640
- SLC16A7 (solute carrier family 16 member 7): involved in, IMP PMID:9786900

Genes annotated directly: involved in, IEA (4):
SLC16A1, SLC16A8, SLC5A12, SLC5A8

Further genes annotated to more specific terms (2):
ACACB, EMB
